# Erythroid progenitor cell, Blood

Organism: Mus musculus
Source: CellMarker 2.0
Tissue: Blood
Condition: normal

Marker genes (6):
- Hba- a1: experiment (PMID 35166672)
- Klf1 (Kruppel-like transcription factor 1 (erythroid)): experiment (PMID 35166672)
- Hba- a2: experiment (PMID 35166672)
- Epor (erythropoietin receptor): experiment (PMID 35166672)
- Gata1 (GATA binding protein 1): experiment (PMID 35166672)
- Gypa (glycophorin A): experiment (PMID 35166672)

Cell Ontology: CL:0000038
Papers: Erythropoietin directly remodels the clonal composition of murine hematopoietic multipotent progenitor cells. eLife 2022 (PMID 35166672)
